# MP_ABNORMAL_SYNCHONDROSIS

Organism: Mus musculus
Source: MSigDB 2026.2.Mm, Mammalian Phenotype Ontology

anomalous or persistent cartilaginous fusion of two bones

Members (15):
Arl6, Cav1, Csgalnact1, Dmp1, Evc, Fgfr2, Fgfr3, Gas1, Gulo, Ltbp3, Pfas, Phex, Pth1r, Rgn, Sik3

Exact source: MP:0004053
